# H3K4me3_CD8 Naive Primary Cells (part 2 of 3)

Organism: Homo sapiens
Source: Harmonizome dataset Roadmap Epigenomics Histone Modification Site Profiles
Set type: histone modification site profile
Association: gene-histone modification site profile associations by modification of histone near gene in cell or tissue
Measurement: histone DNA-binding by ChIP-seq

Genes, continued:
HAR1B, HARBI1, HARS1, HARS2, HASPIN, HAT1, HAUS2, HAUS4, HAUS5, HAUS6, HAUS8, HAVCR2, HAX1, HBEGF, HBP1, HBS1L, HCCS, HCFC1R1, HCFC2, HCG11, HCK, HCN3, HCRTR1, HDAC1, HDAC10,
HDAC11, HDAC3, HDAC5, HDAC6, HDAC8, HDGFL2, HDHD2, HDLBP, HDX, HEATR1, HEATR5B, HEATR6, HEBP2, HECTD1, HECTD2, HECTD3, HECTD4, HELLS, HELQ, HELZ, HELZ2, HEMK1, HEMK2, HENMT1, HERC1,
HERC2P2, HERC3, HERC5, HERC6, HES1, HES5, HES6, HEXA, HEXA-AS1, HEXIM2, HEYL, HFE, HFM1, HGS, HHEX, HIBADH, HID1, HIGD2B, HILPDA, HINFP, HINT2, HIP1, HIRA, HIRIP3, HJURP,
HLA-DRB5, HLA-L, HMBOX1, HMBS, HMCES, HMCN1, HMG20B, HMGB1, HMGB2, HMGB3, HMGCL, HMGCR, HMGN2, HMGN3, HMGN4, HMGXB3, HMGXB4, HMMR, HMOX2, HMX3, HNRNPA1L2, HNRNPH2, HOMER1, HOMER2, HOMEZ,
HOOK1, HOOK2, HOOK3, HOXA2, HOXA4, HOXB2, HOXB4, HOXB7, HOXB9, HOXD1, HP1BP3, HPCAL4, HPD, HPDL, HPGD, HPRT1, HPS4, HPS5, HPS6, HRH2, HROB, HS1BP3, HS2ST1, HS3ST1, HS3ST3B1,
HSBP1L1, HSCB, HSD11B2, HSD17B10, HSD17B14, HSD17B4, HSD17B7, HSD17B7P2, HSD52, HSDL1, HSDL2, HSF1, HSF4, HSP90AA1, HSP90B1, HSPA12A, HSPA13, HSPA14, HSPA2, HSPA4L, HSPA6, HSPA7, HSPBAP1, HSPBP1, HSPD1,
HSPG2, HTATIP2, HTATSF1, HTRA1, HTRA2, HTT, HTT-AS, HUNK, HUS1, HYAL3, HYCC2, HYI, IAH1, IARS1, IBA57, IBTK, ICA1L, ICAM1, ICAM3, ICAM5, ICE1, ICMT, ID1, IDE, IDH3A,
IDH3B, IDH3G, IDI1, IDNK, IDUA, IER5L, IFFO2, IFI30, IFI6, IFIH1, IFIT1, IFIT2, IFIT3, IFITM1, IFNAR1, IFNGR1, IFNLR1, IFT122, IFT172, IFT22, IFT25, IFT27, IFT38, IFT52, IFT54,
IFT56, IFT57, IFT70A, IFT70B, IFT74, IFT80, IFT81, IFT88, IFTAP, IGBP1, IGF1R, IGFBP3, IGFBP7, IGHMBP2, IGSF9, IKBKB, IKBKE, IKZF3, IKZF5, IL12A, IL12RB1, IL15, IL17D, IL17RB, IL18RAP,
IL1RAP, IL21, IL3RA, IL4I1, IL7, ILDR2, ILF2, ILF3, ILK, IMMP1L, IMP4, IMPA1, IMPA2, IMPACT, IMPDH1, INAFM1, INAVA, INCA1, INCENP, INF2, ING2, ING3, ING4, ING5, INGX,
INIP, INKA1, INKA2, INO80, INO80B, INO80B-WBP1, INO80E, INPP4B, INPP5B, INPP5F, INPP5K, INSIG2, INSM2, INTS1, INTS10, INTS11, INTS12, INTS14, INTS15, INTS3, INTS4, INTS7, INTS8, INTS9, INTU,
IP6K1, IPMK, IPO13, IPO9, IPPK, IQCB1, IQCE, IQCH, IQGAP2, IQSEC1, IQUB, IRAK1, IRAK1BP1, IRAK2, IRAK3, IRAK4, IREB2, IRF2, IRF2BP1, IRF4, IRF5, IRF6, IRF7, IRF8, IRGQ,
IRS2, ISCA1, ISCA2, ISG15, ISG20L2, ISL2, ISM2, ISOC2, IST1, ISY1, ISY1-RAB43, ITFG1, ITFG2, ITGA2, ITGA3, ITGA5, ITGA9, ITGAV, ITGAX, ITGB1BP1, ITGB3, ITGB3BP, ITGB5, ITM2C, ITPA,
ITPKC, ITPR2, ITPR3, ITPRID2, ITSN1, IWS1, JADE2, JAG1, JAM2, JAM3, JCAD, JDP2, JKAMP, JMJD1C, JMJD4, JMJD7, JMJD7-PLA2G4B, JOSD2, JPH1, JPH2, JPT2, JPX, JRK, JRKL, JUN,
JUP, KANK1, KANK2, KANK3, KANSL1L, KANSL2, KAT2A, KAT5, KATNA1, KATNAL1, KATNAL2, KATNB1, KATNIP, KBTBD11, KBTBD3, KBTBD4, KBTBD6, KBTBD7, KCNA2, KCND1, KCNG3, KCNH1, KCNH2, KCNH3, KCNJ11,
KCNJ2, KCNJ4, KCNJ5-AS1, KCNJ8, KCNK13, KCNK15, KCNK5, KCNMB4, KCNN4, KCNQ1OT1, KCNQ3, KCNQ5, KCNS3, KCTD10, KCTD13, KCTD17, KCTD18, KCTD19, KCTD2, KCTD20, KCTD21, KCTD5, KCTD9, KDELR3, KDF1,
KDM1B, KDM2A, KDM4A, KDM4C, KDM5D, KDM7A, KDM8, KDSR, KGD4, KHDC1, KHDC4, KHSRP, KIAA0232, KIAA0319, KIAA0319L, KIAA0513, KIAA0586, KIAA0753, KIAA0825, KIAA0930, KIAA1143, KIAA1328, KIAA1549, KIAA1586, KIAA1958,
KICS2, KIDINS220, KIF11, KIF14, KIF15, KIF16B, KIF17, KIF18B, KIF19, KIF1B, KIF1C, KIF20A, KIF20B, KIF23, KIF27, KIF2C, KIF3A, KIF3B, KIF3C, KIF4A, KIF5A, KIF6, KIF7, KIF9, KIFAP3,
KIFC3, KIN, KIRREL1, KIRREL2, KIZ, KL, KLC3, KLC4, KLF10, KLF14, KLF15, KLF5, KLF7, KLHDC1, KLHDC10, KLHDC2, KLHDC3, KLHDC8B, KLHDC9, KLHL12, KLHL18, KLHL2, KLHL22, KLHL23, KLHL26,
KLHL27, KLHL28, KLHL3, KLHL32, KLHL34, KLHL42, KLHL7, KLHL8, KLK13, KLRC2, KLRG2, KMT2A, KMT5A, KNL1, KNOP1, KPNA2, KPNA5, KPNB1, KPTN, KRABD3, KRABD4, KRAS, KRCC1, KREMEN1, KREMEN2,
KRIT1, KRR1, KRT10-AS1, KRT18, KRTAP16-1, KRTCAP2, KTN1-AS1, L2HGDH, L3HYPDH, L3MBTL1, L3MBTL2, LACTB, LACTB2, LAMA3, LAMA5, LAMC1, LAMP1, LAMTOR1, LAMTOR4, LANCL1, LARP1B, LARP6, LARS1, LARS2, LAS1L,
LATS2, LAX1, LBX2, LCA5, LCLAT1, LCMT1, LCMT2, LCOR, LDAF1, LDAH, LDLR, LDLRAD4, LDOC1, LENG1, LENG8, LENG9, LEO1, LEPR, LEPROT, LETM1, LETMD1, LGALS3, LGALS8-AS1, LGALS9, LGR5,
LHFPL1, LHFPL6, LIAS, LIAT1, LIG1, LIMA1, LIMD1, LIMD2, LIMK1, LIMK2, LIMS1, LIN52, LIN7B, LIN7C, LIN9, LINC00092, LINC00115, LINC00173, LINC00240, LINC00265, LINC00336, LINC00339, LINC00467, LINC00471, LINC00472,
LINC00526, LINC00652, LINC01465, LINC01547, LINC01621, LINC02716, LINC02913, LINS1, LIPA, LIPT1, LIPT2, LLGL1, LLGL2, LLPH, LMAN1, LMAN2L, LMBR1, LMBRD2, LMCD1, LMF1, LMF2, LNP1, LNPEP, LNPK, LNX2,
LOC100128164, LOC100129361, LOC100129518, LOC100129917, LOC100130093, LOC100130451, LOC100130987, LOC100130992, LOC100131347, LOC100131655, LOC100131691, LOC100132111, LOC100132352, LOC100132891, LOC100133091, LOC100133315, LOC100134368, LOC100134868, LOC100240735, LOC100268168, LOC100270746, LOC100272217, LOC100287015, LOC100287042, LOC100287944,
LOC100288069, LOC100288846, LOC100288974, LOC100289511, LOC100289561, LOC100294362, LOC100379224, LOC100499484, LOC100499489, LOC100505549, LOC100505622, LOC100505666, LOC100505715, LOC100506023, LOC100506083, LOC100506207, LOC100506368, LOC100506388, LOC100506844, LOC100507053, LOC100507250, LOC100507373, LOC100507462, LOC100507501, LOC100507577,
LOC100507600, LOC100630918, LOC100630923, LOC143666, LOC148413, LOC148709, LOC150776, LOC152225, LOC220729, LOC257396, LOC283194, LOC283335, LOC283683, LOC283922, LOC284648, LOC284798, LOC285626, LOC285847, LOC339529, LOC339803, LOC344967, LOC375196, LOC389247, LOC389705, LOC391322,
LOC399815, LOC401052, LOC439994, LOC440434, LOC440461, LOC440600, LOC441242, LOC441666, LOC554206, LOC642236, LOC642846, LOC642852, LOC643387, LOC643542, LOC643770, LOC643923, LOC644554, LOC645513, LOC646762, LOC646999, LOC648987, LOC652276, LOC654342, LOC728024, LOC728323,
LOC728613, LOC728730, LOC728743, LOC728752, LOC728819, LOC729506, LOC729970, LOC730101, LOXL4, LPAR2, LPAR3, LPCAT3, LPCAT4, LPGAT1, LPP, LPP-AS2, LPXN, LRCH1, LRCH3, LRFN2, LRGUK, LRIF1, LRIG1, LRIG2, LRP10,
LRP12, LRP4, LRP5, LRPAP1, LRPPRC, LRR1, LRRC1, LRRC10B, LRRC14B, LRRC20, LRRC23, LRRC28, LRRC3, LRRC32, LRRC34, LRRC36, LRRC40, LRRC41, LRRC46, LRRC49, LRRC57, LRRC58, LRRC61, LRRC75A, LRRC8D,
LRRCC1, LRRFIP2, LRRIQ3, LRRK1, LRRK2, LRRN1, LRSAM1, LRWD1, LSM1, LSM10, LSM3, LSM7, LSR, LTA4H, LTAP1, LTB4R, LTBP1, LTBP2, LTO1, LTV1, LURAP1, LVRN, LXN, LY6E, LY6E-DT,
LY86, LY96, LYAR, LYN, LYPLA2, LYPLAL1, LYRM1, LYRM2, LYRM4, LYRM7, LYRM9, LYSET, LYSMD1, LYSMD2, LYSMD4, LYST, LZTFL1, LZTR1, MACF1, MACROD1, MAD2L1, MAD2L1BP, MAF, MAF1, MAFG,
MAFG-AS1, MAGEE2, MAGEF1, MAGEH1, MAGI2, MAGI3, MAGOHB, MAIP1, MAK16, MALSU1, MAN1A2, MAN1B1, MAN2B2, MAN2C1, MANBAL, MANF, MAP1LC3B2, MAP2, MAP2K1, MAP2K5, MAP2K7, MAP3K11, MAP3K13, MAP3K4, MAP3K7,
MAP3K9, MAP4K1, MAP4K2, MAP4K3, MAP7, MAPDA, MAPK1IP1L, MAPK3, MAPK7, MAPK8IP1, MAPK8IP3, MAPK9, MAPKAP1, MAPRE3, MAPT, MARCHF2, MARCHF3, MARCHF5, MARCHF6, MARCKS, MARK4, MARVELD2, MARVELD3, MAST2, MASTL,
MAT2A, MATCAP1, MATCAP2, MATR3, MAU2, MAVS, MAX, MBD2, MBD3, MBD4, MBIP, MBNL3, MBOAT1, MBOAT2, MC1R, MCAT, MCC, MCCC1, MCCC2, MCF2L, MCFD2, MCM10, MCM2, MCM3AP, MCM4,
MCM5, MCM6, MCM8, MCMDC2, MCOLN1, MCOLN2, MCPH1, MCRIP1, MCRS1, MCTS1, MCTS2, MCU, MCUR1, MDH1, MDH1B, MDH2, MDK, MDM2, MDN1, MDP1, ME2, MEA1, MEAF6, MEAK7, MECR,
MED1, MED11, MED12L, MED14, MED16, MED18, MED23, MED25, MED26, MED28, MED29, MED30, MED4, MED6, MED7, MED8, MEF2B, MEGF6, MEGF8, MEIG1, MEIS2, MELK, MEOX1, MERTK, MESD,
MEST, METAP1, METAP1D, METAP2, METRN, METTL13, METTL14, METTL16, METTL17, METTL21A, METTL22, METTL23, METTL24, METTL25B, METTL26, METTL27, METTL2A, METTL2B, METTL4, METTL6, METTL9, MEX3B, MFAP3, MFGE8, MFN1,
MFN2, MFSD1, MFSD11, MFSD12, MFSD2A, MFSD6, MGAT5B, MGC16275, MGLL, MGME1, MGMT, MGST3, MIA3, MIB1, MIB2, MICAL2, MICAL3, MICALL2, MICU1, MICU2, MICU3, MID2, MIEN1, MIER1, MIER2,
MIF, MIF4GD, MIGA1, MIGA2, MIMS1, MINDY3, MINDY4, MIOS, MIPEP, MIR1181, MIR1204, MIR1292, MIR152, MIR1538, MIR1539, MIR155HG, MIR2110, MIR212, MIR2277, MIR3124, MIR3180-4, MIR3184, MIR3185, MIR3191, MIR31HG,
MIR320A, MIR330, MIR34C, MIR3651, MIR3652, MIR3655, MIR3656, MIR365A, MIR3665, MIR3667HG, MIR3928, MIR3936HG, MIR423, MIR425, MIR4278, MIR4322, MIR4453HG, MIR4479, MIR4482, MIR4523, MIR4530, MIR4645, MIR4651, MIR4665, MIR4707,
MIR4710, MIR4738, MIR4741, MIR4751, MIR4754, MIR4767, MIR4787, MIR484, MIR564, MIR596, MIR611, MIR615, MIR636, MIR638, MIR646HG, MIR648, MIR658, MIR718, MIR760, MIR762, MIR9-1, MIR9-2, MIR933, MIRLET7I, MIS18A,
MIS18BP1, MISO1, MITD1, MIX23, MIXL1, MKI67, MKNK1, MKS1, MLC1, MLEC, MLF1, MLKL, MLLT3, MLST8, MMAA, MMAB, MMP11, MMP15, MMP28, MMS19, MMS22L, MMUT, MN1, MNT, MOAP1,
MOB1B, MOB2, MOB4, MOCOS, MOCS1, MOCS2, MOCS3, MON1B, MON2, MORN2, MORN5, MOS, MOSMO, MOSPD2, MPC1, MPHOSPH6, MPI, MPLKIP, MPP1, MPP3, MPST, MPV17, MPV17L2, MPZL2, MPZL3,
MRC2, MRE11, MRI1, MRM2, MRM3, MRNIP, MROH8, MRPL1, MRPL10, MRPL11, MRPL12, MRPL13, MRPL14, MRPL15, MRPL16, MRPL17, MRPL18, MRPL19, MRPL2, MRPL20, MRPL21, MRPL22, MRPL24, MRPL28, MRPL30,
MRPL32, MRPL33, MRPL37, MRPL39, MRPL4, MRPL41, MRPL43, MRPL44, MRPL45, MRPL45P2, MRPL46, MRPL47, MRPL49, MRPL50, MRPL55, MRPL58, MRPL9, MRPS10, MRPS11, MRPS12, MRPS14, MRPS15, MRPS16, MRPS17, MRPS18A,
MRPS18C, MRPS2, MRPS21, MRPS22, MRPS23, MRPS24, MRPS25, MRPS26, MRPS27, MRPS28, MRPS31, MRPS33, MRPS35, MRPS5, MRPS7, MRPS9, MRRF, MRS2, MRTFA, MRTFB, MRTO4, MSANTD2, MSANTD3, MSH2, MSH3,
MSL1, MSL3B, MSMO1, MSRB1, MST1P2, MT1E, MT1F, MT1IP, MT1L, MT1X, MT2A, MT3, MTBP, MTCH2, MTCP1, MTERF1, MTERF2, MTERF3, MTERF4, MTF1, MTFR1, MTFR2, MTG2, MTHFD1, MTHFD1L,
MTHFD2L, MTHFR, MTHFS, MTHFSD, MTIF2, MTMR10, MTMR12, MTMR14, MTMR2, MTMR8, MTMR9, MTOR, MTREX, MTRF1L, MTTP, MTURN, MTUS1, MTX1, MTX3, MUL1, MUM1, MUTYH, MVB12A, MVB12B, MVD,
MVK, MX1, MXD1, MXD3, MXD4, MXRA8, MYBBP1A, MYCBP, MYCBPAP, MYCL, MYCNOS, MYDGF, MYEF2, MYH10, MYH7B, MYL6B, MYLK-AS1, MYNN, MYO18A, MYO1D, MYO1E, MYO5A, MYO5B, MYO5C, MYO6,
MYO9A, MYO9B, MYOF, MYPOP, MYRF, MYSM1, MZT1, MZT2A, MZT2B, N4BP1, N4BP2, NAA20, NAA25, NAA35, NAA38, NAA40, NAA50, NAA60, NAA80, NAB1, NABP2, NACAD, NACC2, NADK, NADK2,
NADSYN1, NAGA, NAGK, NAGPA, NAMPT, NANP, NAP1L2, NAP1L3, NAP1L5, NAPEPLD, NAPRT, NARS2, NAT10, NAT9, NATD1, NAXE, NBAS, NBEAL1, NBPF11, NBPF3, NBR1, NBR2, NCAPD2, NCAPD3, NCAPG2,
NCAPH, NCAPH2, NCBP1, NCBP2, NCDN, NCEH1, NCK1, NCKAP1, NCKAP5L, NCKIPSD, NCMAP, NCOA7, NCOR1, NDC1, NDC80, NDE1, NDOR1, NDP, NDRG1, NDRG3, NDST2, NDUFA10, NDUFA11, NDUFA13, NDUFA2,
NDUFA3, NDUFA5, NDUFA7, NDUFA8, NDUFA9, NDUFAB1, NDUFAF1, NDUFAF2, NDUFAF3, NDUFAF4, NDUFAF5, NDUFAF6, NDUFAF7, NDUFAF8, NDUFB1, NDUFB11, NDUFB3, NDUFB4, NDUFB5, NDUFB6, NDUFB7, NDUFB9, NDUFS1, NDUFS3, NDUFS4,
NDUFS6, NDUFS7, NDUFS8, NDUFV1, NDUFV3, NECAB3, NECAP1, NECTIN1, NECTIN2, NECTIN3, NEDD4, NEDD4L, NEFL, NEIL2, NEIL3, NEK1, NEK10, NEK2, NEK3, NEK4, NEK5, NEK9, NELFA, NELFB, NEMF,
NEMP1, NEMP2, NENF, NEO1, NET1, NEU1, NEU3, NEURL1, NEURL2, NEUROG3, NF1, NFAT5, NFATC2IP, NFATC4, NFE2L1, NFE2L3, NFIA, NFIC, NFKBIB, NFKBIZ, NFRKB, NFS1, NFU1, NFX1, NFXL1,
NFYA, NFYC, NGDN, NGLY1, NHEJ1, NHERF2, NHLRC1, NHLRC2, NHLRC4, NHP2, NHSL2, NIBAN3, NICN1, NICOL1, NID2, NIF3L1, NIFK, NINL, NIP7, NIPA1, NIPAL1, NIPAL2, NIPBL, NIPSNAP1, NIPSNAP2,
NIPSNAP3B, NISCH, NIT1, NIT2, NKAPD1, NKD1, NKG7, NKRF, NKX2-1, NKX2-6, NKX3-1, NKX6-1, NLE1, NLRC3, NLRP1, NLRP3, NMB, NME1, NME1-NME2, NME6, NME7, NME9, NMNAT1, NMRK1, NMT1,
NMT2, NMUR1, NNAT, NNT, NOC2L, NOC4L, NOCT, NOD1, NODAL, NOL10, NOL11, NOL4L, NOL6, NOL7, NOL8, NOMO2, NOP14-AS1, NOP16, NOP2, NOP56, NOP9, NOPCHAP1, NOS1AP, NOTCH1, NOTCH2,
NOXA1, NPAS2, NPC1, NPL, NPLOC4, NPM2, NPM3, NPPC, NPR3, NPRL3, NQO1, NQO2, NR1D2, NR1H3, NR2C2, NR2C2AP, NR3C1, NR4A3, NR6A1, NRAS, NRBP2, NRF1, NRG2, NRGN, NRIP1,
NRIP3, NRM, NRP1, NRP2, NRXN2, NSA2, NSDHL, NSL1, NSMCE1, NSMCE2, NSMCE4A, NSUN2, NSUN3, NSUN4, NSUN5, NT5C, NT5C3B, NT5DC3, NTAQ1, NTHL1, NTMT1, NTNG2, NTPCR, NUB1, NUBP1,
NUBP2, NUBPL, NUCLEOLIN, NUDC, NUDCD1, NUDCD2, NUDT1, NUDT11, NUDT12, NUDT13, NUDT16, NUDT16L1, NUDT17, NUDT18, NUDT2, NUDT21, NUDT22, NUDT3, NUDT5, NUDT6, NUDT7, NUDT8, NUDT9, NUF2, NUFIP1,
NUGGC, NUMA1, NUMBL, NUP107, NUP133, NUP160, NUP188, NUP205, NUP214, NUP35, NUP42, NUP58, NUP62, NUP85, NUP88, NUP93, NUSAP1, NVL, NXF1, NXN, NXNL2, NXPE3, NXPH4, NXT1, NYNRIN,
OAF, OAS3, OAT, OAZ2, OAZ3, OBI1, OCEL1, OCRL, ODAD2, ODAD4, ODC1, ODF2L, OFD1, OGDH, OGFOD1, OGFOD3, OGFRL1, OIP5, OLA1, OLFML2B, OMA1, ONECUT1, OPA1, OPA3, OPHN1,
OPLAH, OPN3, OPTN, OR2L13, ORC1, ORC2, ORC3, ORC4, ORC5, OS9, OSBP2, OSBPL10, OSBPL1A, OSBPL5, OSBPL6, OSBPL7, OSCP1, OSGEP, OSGEPL1, OSM, OSTC, OSTF1, OSTM1, OTUB2, OTUD3,
OTUD6B, OTULIN, OTULINL, OVCA2, OXA1L, OXLD1, OXNAD1, OXSR1, OXT, P2RX4, P3H1, P3H3, P3H4, P4HA2, P4HA3, PA2G4, PAAF1, PABIR1, PABPC1L, PACC1, PACRGL, PACS2, PACSIN2, PACSIN3, PADI2,
PAF1, PAFAH1B3, PAFAH2, PAH, PAICS, PAIP2, PAIP2B, PAK1, PAK1IP1, PAK4, PAK6-AS1, PALB2, PALD1, PALM2AKAP2, PALS1, PALS2, PAM, PAN2, PAN3, PAN3-AS1, PAOX, PAPOLA, PAPOLB, PAPOLG, PAPSS1,
PAQR3, PAQR4, PARD3B, PARD6B, PARD6G, PARG, PARK7, PARL, PARP10, PARP14, PARP3, PARP9, PARPBP, PARS2, PASK, PATJ, PATL1, PAXBP1, PAXIP1, PBDC1, PBK, PBLD, PBRM1, PBX1, PBX3,
PC, PCBD2, PCBP1, PCBP1-AS1, PCBP4, PCCA, PCCB, PCDH1, PCDH9, PCDHGA10, PCDHGA4, PCDHGA7, PCDHGB2, PCDHGB3, PCDHGC4, PCED1A, PCGF1, PCGF3, PCGF5, PCGF6, PCID2, PCIF1, PCLAF, PCLO, PCMTD1,
PCMTD2, PCNA-AS1, PCNP, PCNX2, PCP4L1, PCSK4, PCTP, PCYOX1L, PCYT1A, PDAP1, PDCD10, PDCD11, PDCD2L, PDCD4, PDCD6, PDCD6IP, PDCL3, PDE1B, PDE4A, PDE4DIP, PDE5A, PDE6D, PDE7B, PDHA1, PDHB,
PDHX, PDIA4, PDIK1L, PDK1, PDK2, PDK3, PDLIM5, PDLIM7, PDP1, PDP2, PDSS1, PDSS2, PDXDC1, PDXDC2P-NPIPB14P, PDXP, PDZD11, PDZD4, PEA15, PEAK1, PEAK3, PEBP1, PECR, PEF1, PEG10, PELO,
PELP1, PEMT, PEPD, PER2, PERP, PES1, PET100, PET117, PEX1, PEX11A, PEX11G, PEX12, PEX13, PEX16, PEX26, PEX3, PEX39, PEX6, PEX7, PFDN1, PFDN2, PFKFB2, PFKL, PFKM, PFN2,
PGAM5, PGAP1, PGAP3, PGAP6, PGBD1, PGBD2, PGBD4, PGCKA1, PGD, PGF, PGLS, PGM2, PGM2L1, PGPEP1, PHACTR4, PHAF1, PHB1, PHB2, PHC1, PHETA1, PHF11, PHF13, PHF2, PHF20L1, PHF23,
PHF24, PHF5A, PHF7, PHKA1, PHKA2, PHKB, PHKG2, PHLDA2, PHOSPHO1, PHOSPHO2, PHOSPHO2-KLHL23, PHPT1, PHTF1, PHTF2, PI4KB, PIANP, PIAS3, PIAS4, PIBF1, PICK1, PIGA, PIGB, PIGC, PIGF, PIGG,
PIGH, PIGK, PIGM, PIGP, PIGU, PIGV, PIGX, PIGY, PIGZ, PIH1D2, PIK3CA, PIK3CG, PIK3R2, PIK3R6, PILRB, PIN4, PINK1, PINX1, PIP4K2C, PIP4P2, PIP5K1C, PIP5KL1, PIR, PITHD1, PITPNB,
PITRM1, PKD2, PKD2L2, PKMYT1, PKN1, PKN2, PKN3, PKP1, PKP4, PLA2G12A, PLA2G4A, PLA2G4C, PLA2G6, PLA2R1, PLAAT5, PLAG1, PLAGL1, PLAGL2, PLAU, PLBD2, PLCB1, PLCB2, PLCB3, PLCD3, PLCG2,
PLCXD1, PLCXD2, PLD1, PLD2, PLD3, PLEK, PLEK2, PLEKHA3, PLEKHA5, PLEKHA8, PLEKHG1, PLEKHG3, PLEKHH1, PLEKHH2, PLEKHM1P1, PLEKHM3, PLGRKT, PLIN2, PLIN3, PLK1, PLK2, PLK4, PLLP, PLOD1, PLOD3,
PLPP5, PLPP6, PLPPR5, PLS1, PLSCR3, PLXNA2, PLXNA3, PLXNA4, PLXND1, PMF1, PMF1-BGLAP, PML, PMM1, PMM2, PMPCA, PMPCB, PMS1, PMS2, PMS2P1, PMS2P3, PMS2P5, PMVK, PNKD, PNMA2, PNMA8A,
PNMT, PNO1, PNPLA3, PNPLA4, PNPO, PNPT1, PNRC1, PNRC2, POC1A, POC5, PODNL1, PODXL, POFUT1, POFUT2, POGK, POGLUT3, POLA1, POLA2, POLB, POLD1, POLD2, POLD4, POLDIP2, POLDIP3, POLE,
POLE3, POLE4, POLG, POLH, POLL, POLM, POLQ, POLR1A, POLR1C, POLR1D, POLR1E, POLR1F, POLR1G, POLR1H, POLR2D, POLR2E, POLR2F, POLR2I, POLR2J, POLR2J3, POLR2J4, POLR2K, POLR2L, POLR2M, POLR3A,
POLR3C, POLR3D, POLR3E, POLR3F, POLR3H, POLR3K, POM121, POMC, POMGNT2, POMK, POMP, POMT2, POMZP3, PON2, PON3, POP1, POP4, POP5, POP7, POPDC1, POR, PORCN, POT1, POU2AF1, POU2F1,
POU3F2, POU6F1, PPA2, PPARA, PPARGC1A, PPAT, PPCDC, PPCS, PPDPF, PPFIA1, PPFIA2, PPFIA3, PPFIBP1, PPIB, PPID, PPIE, PPIEL, PPIH, PPIL3, PPM1F, PPM1G, PPM1J, PPM1L, PPM1M, PPM1N,
PPME1, PPOX, PPP1CB, PPP1R12C, PPP1R13B, PPP1R14B, PPP1R21, PPP1R36, PPP1R37, PPP1R3B, PPP1R3C, PPP1R3D, PPP1R3F, PPP1R42, PPP1R7, PPP1R8, PPP2R3A, PPP2R3C, PPP2R5B, PPP2R5D, PPP3CA, PPP3CA-DT, PPP3CB, PPP4R1L, PPP4R3B,
PPP4R4, PPP5C, PPP6R2, PPT1, PPTC7, PPWD1, PQBP1, PRC1, PRCC, PRCP, PRDM1, PRDM10, PRDM10-DT, PRDM15, PRDM4, PRDM5, PRDX3, PRDX4, PRDX5, PRDX6, PRELID1, PRELID2, PRELID3A, PRELID3B, PREP,
PREPL, PRH1-PRR4, PRICKLE1, PRIM2, PRKAA1, PRKAB1, PRKAB2, PRKACA, PRKACB, PRKAG1, PRKAR2B, PRKCD, PRKCI, PRKCSH, PRKCZ, PRKDC, PRKN, PRKRIP1, PRLHR, PRMT1, PRMT3, PRMT5, PRMT7, PRMT9, PRNP,
PROCR, PROK2, PRORP, PRORSD1P, PROSER1, PROSER2, PROSER3, PROX1, PRP4K, PRPF3, PRPF31, PRPF38A, PRPF4, PRPS2, PRPSAP1, PRR11, PRR14, PRR29, PRR34, PRR5, PRR5-ARHGAP8, PRR7, PRRG4, PRRT2, PRRT3,
PRRT4, PRSS12, PRSS22, PRTFDC1, PRXL2A, PRXL2C, PSAT1, PSD3, PSEN2, PSKH1, PSMA2, PSMA3-AS1, PSMA7, PSMA8, PSMB2, PSMB3, PSMB4, PSMC1, PSMC3, PSMC3IP, PSMC5, PSMD10, PSMD13, PSMD2, PSMD3,
PSMD4, PSMD5, PSMD7, PSMD9, PSME1, PSME2, PSME3, PSME3IP1, PSME4, PSMG1, PSMG2, PSMG3, PSPH, PSRC1, PSTPIP2, PTAR1, PTCD2, PTCD3, PTCH1, PTCH2, PTDSS1, PTENP1, PTER, PTGDR, PTGR2,
PTGS2, PTH2, PTK2, PTK7, PTMS, PTOV1, PTPA, PTPDC1, PTPN12, PTPN13, PTPN18, PTPN23, PTPRF, PTPRK, PTPRU, PTRH1, PTRH2, PTRHD1, PTS, PTTG1IP, PUDP, PURB, PURG, PUS1, PUS10,
PUS3, PUS7L, PVR, PWP1, PWP2, PWWP2A, PWWP2B, PXMP2, PXMP4, PXT1, PXYLP1, PYCR1, PYCR2, PYGB, PYGL, PYGO2, PYROXD2, QARS, QDPR, QPCTL, QRSL1, QSOX1, QTGAL, QTRT2, R3HDM1,
R3HDM4, RAB11B, RAB11FIP1, RAB11FIP2, RAB11FIP3, RAB11FIP4, RAB13, RAB15, RAB19, RAB1B, RAB20, RAB22A, RAB23, RAB24, RAB27B, RAB28, RAB2B, RAB30, RAB33B, RAB35, RAB36, RAB3A, RAB3B, RAB3C, RAB3D,
RAB3GAP2, RAB40B, RAB40C, RAB4B, RAB4B-EGLN2, RAB5A, RAB5B, RAB5C, RAB5IF, RAB8A, RAB9A, RAB9B, RABEP2, RABEPK, RABGAP1L, RABGEF1, RABGGTA, RABL2A, RABL2B, RABL3, RAC1, RACGAP1, RAD1, RAD17, RAD18,
RAD23A, RAD50, RAD51, RAD51AP1, RAD51C, RAD54B, RAD54L, RAD9A, RAD9B, RAET1G, RAET1K, RAI14, RALBP1, RAMAC, RAMP2, RAN, RANBP1, RANBP10, RANBP2, RANBP6, RANGAP1, RANGRF, RAP1GAP, RAP1GDS1, RAP2A,
RAP2C, RAPGEF3, RAPGEF4, RARG, RARS1, RARS2, RASA1, RASA4CP, RASAL2, RASD1, RASGRF2, RASL10B, RASL11B, RASSF3, RASSF4, RASSF5, RASSF8, RAVER2, RBAK, RBAK-RBAKDN, RBBP4, RBBP5, RBBP7, RBBP8, RBCK1
